Structure: whole organism (part 15 of 26)
Species: Danio rerio
Database: Alliance of Genome Resources curated wild-type expression
Description: Anatomical structure that is an individual member of Danio rerio.
Identifier: ZFA:0001094
Synonyms: multi-cellular organism
Parent terms: is a anatomical structure
Child terms with annotated genes: male organism (1486); female organism (1711); compound organ (8916); embryonic structure (3546); organism subdivision (6641); anatomical system (9646); portion of organism substance (351); cell (3033)
Aspect: zebrafish anatomy
Further genes annotated only to more specific terms: 4514

Genes expressed here, continued:
- nos2b: (Pharyngula:Prim-25, RT-PCR) PMID:32738093; (Pharyngula:Prim-25, RT-PCR) PMID:19501636; 40 more
- im:7159229: (Segmentation:14-19 somites, RNA in situ); (Gastrula:Shield, RNA in situ); 32 more
- pax2a: (Blastula:1k-cell, western) PMID:32981680; (Segmentation:20-25 somites, RT-PCR) PMID:9671580; 31 more
- vamp7 (vesicle associated membrane protein 7): (Larval:Day 5, RNA-seq) PMID:40217412
- gins1: (Hatching:Long-pec, western) PMID:32548116; (Pharyngula:Prim-5, western) PMID:32548116
- gtsf1: (Segmentation:5-9 somites, RNA in situ); (Segmentation:10-13 somites, RNA in situ); 7 more
- slc15a1b (solute carrier family 15 member 1b): (Larval:Day 4, RT-PCR) PMID:19253392; (Larval:Day 4, RT-PCR) PMID:31890051; 9 more
- suv39h1a: (Blastula:1k-cell, RNA in situ) PMID:18231586; (Blastula:Oblong, RNA in situ) PMID:18231586; 17 more
- tbc1d10c: (Pharyngula:Prim-5, RNA in situ) PMID:34843939; (Segmentation:10-13 somites, RNA in situ) PMID:34843939
- abcc2: (Larval:Day 4, RT-PCR) PMID:22046393; (Pharyngula:Prim-5, RT-PCR) PMID:31600704; 1 more
- flcn: (Segmentation:1-4 somites, RNA in situ) PMID:27391801; (Gastrula:Shield, RNA in situ) PMID:27391801
- aldoaa: (Blastula:256-cell, RT-PCR) PMID:22566537; (Segmentation:14-19 somites, RT-PCR) PMID:22566537; 28 more
- lmod1a: (Larval:Days 7-13, western) PMID:39143337; (Larval:Days 7-13, RT-PCR) PMID:39143337
- yes1: (Blastula:Oblong, RNA in situ) PMID:15572145; (Blastula:Oblong, immunohistochemistry) PMID:15572145; 50 more
- rgs3a (regulator of G protein signaling 3a): (Blastula:Sphere, RT-PCR) PMID:20628572; (Segmentation:5-9 somites, RT-PCR) PMID:20628572; 1 more
- aimp1b: (Larval:Protruding-mouth, RT-PCR) PMID:34172899; (Larval:Day 4, RT-PCR) PMID:34172899
- ypel5: (Larval:Protruding-mouth, western) PMID:36948605
- ptpreb: (Pharyngula:Prim-25, RNA in situ) PMID:20188722; (Gastrula:Shield, RNA in situ) PMID:20188722; 4 more
- foxa (forkhead box A sequence): (Pharyngula:Prim-5, RT-PCR) PMID:28777795
- uso1: (Larval:Day 5, RT-PCR) PMID:28546340
- taf11: (Blastula:Dome, RNA in situ); (Segmentation:26+ somites, RNA in situ); 32 more
- cavin4a: (Larval:Protruding-mouth, RT-PCR) PMID:27294373; (Larval:Day 5, RT-PCR) PMID:27294373; 3 more
- carmil2: (Pharyngula:Prim-15, RT-PCR) PMID:26426389; (Larval:Protruding-mouth, RT-PCR) PMID:26426389; 33 more
- smtnb: (Larval:Protruding-mouth, RT-PCR) PMID:19805048; (Pharyngula:Prim-5, RT-PCR) PMID:19805048; 6 more
- tnfsf10l3: (Larval:Protruding-mouth, RT-PCR) PMID:32321550; (Blastula:1k-cell, RT-PCR) PMID:16888647
- st6gal2b: (Gastrula:75%-epiboly, RNA in situ) PMID:20855889
- pcsk5a: (Larval:Protruding-mouth, RT-PCR) PMID:24178295; (Pharyngula:Prim-25, RT-PCR) PMID:24178295; 13 more
- hamp: (Larval:Days 7-13, RT-PCR) PMID:36202338; (Hatching:Pec-fin, RT-PCR) PMID:15902304; 6 more
- rnasel1: (Segmentation:10-13 somites, RT-PCR) PMID:18852033; (Gastrula:50%-epiboly, RT-PCR) PMID:18852033; 31 more
- rhcga: (Larval:Day 6, RT-PCR) PMID:28725727
- tjp3: (Cleavage:2-cell, RNA in situ) PMID:18275946; (Cleavage:8-cell, RNA in situ) PMID:18275946; 9 more
- dym: (Pharyngula:High-pec, RT-PCR) PMID:21280149; (Blastula:512-cell, RT-PCR) PMID:21280149; 26 more
- serpina1l: (Larval:Protruding-mouth, RT-PCR) PMID:16631158; (Adult, RT-PCR) PMID:16631158
- mat2b: (Segmentation:14-19 somites, RT-PCR) PMID:22480165; (Gastrula:Shield, RT-PCR) PMID:22480165; 31 more
- kcnj4 (potassium inwardly rectifying channel subfamily J member 4): (Pharyngula:Prim-5, RNA in situ) PMID:34558132; (Segmentation:5-9 somites, RNA in situ) PMID:34558132
- ascl1a: (Pharyngula:Prim-5, northern) PMID:7813774; (Hatching:Long-pec, northern) PMID:7813774; 19 more
- dlx4a: (Adult, RT-PCR) PMID:33061816
- dvl3a: (Blastula:30%-epiboly, western) PMID:29449653
- gstr: (Hatching:Pec-fin, mass spec) PMID:29361160; (Pharyngula:Prim-25, mass spec) PMID:29361160; 24 more
- onecut3a: (Segmentation:14-19 somites, RNA in situ) PMID:18095340; (Gastrula:Shield, RNA in situ) PMID:18095340
- rdm1: (Blastula:1k-cell, RNA in situ); (Segmentation:10-13 somites, RNA in situ); 32 more
- neu3.4: (Juvenile:Days 45-89, RT-PCR) PMID:32686823
- lasp1: (Gastrula:Shield, RNA in situ); (Pharyngula:Prim-15, RNA in situ); 35 more
- rab25a: (Blastula:128-cell, RNA in situ); (Pharyngula:Prim-15, RNA in situ); 35 more
- tacr1b: (Segmentation:20-25 somites, RT-PCR) PMID:23256992; (Gastrula:75%-epiboly, RT-PCR) PMID:23256992; 6 more
- cpt1b: (Cleavage:4-cell, RNA in situ); (Larval:Day 5, RT-PCR) PMID:41783558; 45 more
- zdhhc22: (Cleavage:16-cell, RT-PCR) PMID:27235108; (Gastrula:Shield, RT-PCR) PMID:27235108; 18 more
- galr1a: (Blastula:1k-cell, RT-PCR) PMID:23268327; (Blastula:30%-epiboly, RNA in situ) PMID:23268327; 10 more
- kmt5aa (lysine methyltransferase 5Aa): (Cleavage:64-cell, RNA in situ) PMID:18231586; (Blastula:1k-cell, RNA in situ) PMID:18231586; 11 more
- crygmx: (Pharyngula:Prim-15, RT-PCR) PMID:32170011
- tjap1: (Segmentation:26+ somites, RNA in situ); (Pharyngula:Prim-5, RNA in situ); 4 more
- smg6: (Larval:Day 5, RNA-seq) PMID:32571908; (Cleavage:2-cell, RNA in situ) PMID:19414594; 6 more
- mir2187 (microRNA mir-2187): (Hatching:Long-pec, RT-PCR) PMID:25189322
- zc3h10 (zinc finger CCCH-type containing 10): (Cleavage:64-cell, RNA in situ); (Blastula:Dome, RNA in situ); 32 more
- ubc: (Cleavage:2-cell, RNA in situ); (Gastrula:Bud, RNA in situ); 6 more
- hist1h2a2: (Gastrula:75%-epiboly, RNA in situ); (Gastrula:Bud, RNA in situ); 4 more
- dph5 (diphthamide biosynthesis 5): (Gastrula:75%-epiboly, RNA in situ); (Segmentation:20-25 somites, RNA in situ); 32 more
- mrps15: (Zygote:1-cell, RNA in situ); (Cleavage:32-cell, RNA in situ); 32 more
- mitfb: (Cleavage:64-cell, RNA in situ); (Segmentation:5-9 somites, RNA in situ); 32 more
- col2a1b: (Segmentation:5-9 somites, expression assay) PMID:26256560; (Larval:Days 7-13, expression assay) PMID:26256560; 36 more
- adgrg1: (Gastrula:Bud, RT-PCR) PMID:25715737; (Pharyngula:Prim-25, RT-PCR) PMID:25715737; 23 more
- exosc4: (Blastula:512-cell, mass spec) PMID:33600438; (Blastula:128-cell, mass spec) PMID:33600438; 1 more
- glis2b: (Pharyngula:Prim-5, RT-PCR) PMID:24069149; (Zygote:1-cell, RT-PCR) PMID:24069149; 1 more
- hirip3: (Gastrula:75%-epiboly, RT-PCR) PMID:22566537; (Segmentation:5-9 somites, RT-PCR) PMID:22566537; 24 more
- slc2a15b: (Blastula:128-cell, RNA in situ); (Cleavage:8-cell, RNA in situ); 61 more
- tgm8: (Larval:Day 4, RT-PCR) PMID:21809079; (Larval:Days 7-13, RT-PCR) PMID:21809079; 1 more
- apoc1: (Segmentation:1-4 somites, RT-PCR) PMID:24203452; (Hatching:Long-pec, RT-PCR) PMID:24203452; 36 more
- foxa2: (Segmentation:20-25 somites, RT-PCR) PMID:26095893; (Hatching:Long-pec, RT-PCR) PMID:26095893; 23 more
- zgc:113443: (Blastula:Oblong, RNA in situ); (Blastula:128-cell, RNA in situ); 32 more
- pmm2: (Hatching:Long-pec, RNA in situ) PMID:29472449; (Pharyngula:Prim-5, RNA in situ) PMID:29472449
- trpm4b3: (Pharyngula:Prim-5, RT-PCR) PMID:20878432
- sb:eu564: (Gastrula:Germ-ring, RNA in situ); (Cleavage:16-cell, RNA in situ); 32 more
- chn1: (Gastrula:Bud, western) PMID:16569702; (Gastrula:90%-epiboly, western) PMID:16569702; 19 more
- adnpa: (Blastula:1k-cell, RNA in situ) PMID:32533114; (Gastrula:Bud, RNA in situ) PMID:32533114; 9 more
- hgfb: (Larval:Protruding-mouth, RT-PCR) PMID:20961855
- tnnt2c: (Larval:Day 4, RT-PCR) PMID:31314708
- aox5: (Hatching:Long-pec, RNA in situ); (Pharyngula:High-pec, RNA in situ)
- aep1: (Gastrula:Shield, RT-PCR) PMID:29317232; (Hatching:Pec-fin, RT-PCR) PMID:29317232; 21 more
- plekhf2: (Hatching:Long-pec, RT-PCR) PMID:35863537; (Cleavage:4-cell, RT-PCR) PMID:35863537; 7 more
- pcare1: (Segmentation:10-13 somites, RT-PCR) PMID:20398886; (Larval:Day 5, RT-PCR) PMID:20398886; 5 more
- dnm3a: (Blastula:1k-cell, RT-PCR) PMID:23418470; (Gastrula:75%-epiboly, RT-PCR) PMID:23418470; 27 more
- fam53b: (Gastrula:Bud, RNA in situ) PMID:25183871; (Gastrula:50%-epiboly, RNA in situ) PMID:25183871; 3 more
- chd4b: (Gastrula:Shield, RNA in situ) PMID:24779377; (Segmentation:5-9 somites, RNA in situ) PMID:24779377
- abhd18 (abhydrolase domain containing 18): (Gastrula:Germ-ring, RNA in situ); (Segmentation:20-25 somites, RNA in situ); 32 more
- adgrb2: (Pharyngula:Prim-5, RT-PCR) PMID:25715737; (Cleavage:16-cell, RT-PCR) PMID:25715737; 37 more
- h3c13a: (Blastula:Sphere, RNA in situ); (Gastrula:50%-epiboly, RNA in situ); 32 more
- slc71a1-2: (Larval:Day 4, RT-PCR) PMID:36124551; (Gastrula:50%-epiboly, RNA in situ) PMID:36124551; 2 more
- npr3: (Segmentation:10-13 somites, RT-PCR) PMID:30018004; (Pharyngula:Prim-5, RT-PCR) PMID:30018004; 12 more
- tmem65: (Larval:Day 4, western) PMID:26403541; (Larval:Day 6, western) PMID:26403541; 2 more
- dct (dopachrome tautomerase): (Segmentation:5-9 somites, RT-PCR) PMID:28834744; (Larval:Day 4, RT-PCR) PMID:32562448; 39 more
- celsr1a: (Segmentation:14-19 somites, RNA in situ) PMID:35213071; (Larval:Day 5, RT-PCR) PMID:25715737; 71 more
- raver1: (Cleavage:16-cell, RNA in situ); (Segmentation:1-4 somites, RNA in situ); 33 more
- b4gat1: (Larval:Protruding-mouth, RT-PCR) PMID:23359570; (Larval:Day 5, RT-PCR) PMID:30232282; 6 more
- nanos1: (Pharyngula:Prim-5, RT-PCR) PMID:31792295; (Cleavage:4-cell, RT-PCR) PMID:34214072
- nox5: (Cleavage:2-cell, RT-PCR) PMID:33784990; (Blastula:30%-epiboly, RT-PCR) PMID:33784990; 41 more
- dock4b: (Blastula:Oblong, RNA in situ); (Pharyngula:Prim-5, RNA in situ); 32 more
- shoc2: (Segmentation:20-25 somites, RT-PCR) PMID:30329053; (Segmentation:26+ somites, western) PMID:30329053; 29 more
- cxxc1b: (Blastula:High, RT-PCR) PMID:17023431; (Gastrula:Germ-ring, RT-PCR) PMID:17023431; 32 more
- nsg2: (Pharyngula:Prim-5, RT-PCR) PMID:19760447; (Hatching:Long-pec, RT-PCR) PMID:19760447; 3 more
- npc2.1: (Gastrula:Shield, RT-PCR) PMID:33722902; (Cleavage:4-cell, RNA in situ) PMID:33722902; 7 more
- mir7147: (Pharyngula:Prim-5, northern) PMID:22408181; (Gastrula:Shield, northern) PMID:22408181; 2 more
- ints12: (Larval:Protruding-mouth, RT-PCR) PMID:30622326
- igf1rb: (Cleavage:16-cell, RT-PCR) PMID:24929032; (Cleavage:16-cell, RT-PCR) PMID:11956169; 88 more
- twist3: (Gastrula:50%-epiboly, RT-PCR) PMID:19565261; (Hatching:Pec-fin, RT-PCR) PMID:19565261; 38 more
- ndrg4: (Pharyngula:Prim-5, RT-PCR) PMID:34665878; (Hatching:Long-pec, RT-PCR) PMID:18407257; 2 more
- mir7145: (Blastula:256-cell, northern) PMID:22408181; (Gastrula:Shield, northern) PMID:22408181; 2 more
- col27a1a: (Segmentation:10-13 somites, expression assay) PMID:26256560; (Pharyngula:Prim-15, expression assay) PMID:26256560; 31 more
- pafah1b1a: (Larval:Protruding-mouth, RT-PCR) PMID:19657569; (Larval:Protruding-mouth, RT-PCR) PMID:34083748; 46 more
- rhbg: (Pharyngula:Prim-5, RT-PCR) PMID:19279128; (Hatching:Pec-fin, RT-PCR) PMID:19279128; 9 more
- csk: (Gastrula:Bud, RNA in situ) PMID:17157484; (Blastula:Sphere, RNA in situ) PMID:17157484; 3 more
- mtr (5-methyltetrahydrofolate-homocysteine methyltransferase): (Cleavage:16-cell, RT-PCR) PMID:22480165; (Segmentation:20-25 somites, RT-PCR) PMID:22480165; 31 more
- proca: (Larval:Protruding-mouth, RT-PCR) PMID:16631158
- sppl3: (Blastula:Oblong, RNA in situ); (Blastula:512-cell, RNA in situ); 35 more
- hbbe1.1: (Segmentation:20-25 somites, RT-PCR) PMID:15890331; (Segmentation:20-25 somites, RT-PCR) PMID:19442542; 73 more
- cops5: (Pharyngula:Prim-5, RT-PCR) PMID:28928022; (Hatching:Pec-fin, RT-PCR) PMID:28928022; 12 more
- lrig3: (Cleavage:4-cell, RNA in situ) PMID:18287203; (Cleavage:2-cell, RNA in situ) PMID:18287203
- tmem201: (Hatching:Long-pec, RT-PCR) PMID:35311970
- pou3f2b (POU class 3 homeobox 2b): (Segmentation:20-25 somites, northern) PMID:9016656; (Larval:Days 7-13, northern) PMID:9016656; 17 more
- stc2b: (Larval:Protruding-mouth, RT-PCR) PMID:33898465; (Larval:Day 4, RNA in situ) PMID:25561895
- epob: (Hatching:Long-pec, RT-PCR) PMID:31451030
- elk4: (Cleavage:32-cell, RNA in situ); (Gastrula:Shield, RNA in situ); 32 more
- bhlhe23: (Hatching:Long-pec, RT-PCR) PMID:19344499; (Larval:Protruding-mouth, RT-PCR) PMID:19344499
- sema6ca: (Segmentation:26+ somites, RNA in situ); (Segmentation:1-4 somites, RNA in situ); 36 more
- ckba: (Pharyngula:High-pec, RNA in situ); (Hatching:Long-pec, RNA in situ)
- rps15: (Cleavage:32-cell, RNA in situ); (Hatching:Pec-fin, RNA in situ); 32 more
- sdcbp: (Cleavage:64-cell, RNA in situ); (Blastula:High, RNA in situ); 36 more
- psmc3: (Blastula:Sphere, RNA in situ) PMID:32500975; (Hatching:Long-pec, RNA in situ) PMID:32500975; 1 more
- apoa2: (Blastula:30%-epiboly, RT-PCR) PMID:21212265; (Larval:Days 14-20, western) PMID:30500605; 15 more
- get4: (Segmentation:14-19 somites, RNA in situ); (Segmentation:26+ somites, RNA in situ); 32 more
- lgi1a: (Segmentation:5-9 somites, RT-PCR) PMID:20819949; (Segmentation:5-9 somites, RNA in situ); 55 more
- si:ch73-314g15.3: (Segmentation:14-19 somites, RNA in situ); (Gastrula:Shield, RNA in situ); 32 more
- lrata: (Larval:Day 5, RT-PCR) PMID:36934645
- ptges: (Gastrula:Shield, RNA in situ) PMID:16391234; (Gastrula:75%-epiboly, RNA in situ) PMID:16391234; 2 more
- adgrg2b: (Gastrula:Bud, RT-PCR) PMID:25715737; (Pharyngula:Prim-5, RT-PCR) PMID:25715737; 23 more
- smo: (Cleavage:4-cell, RNA in situ) PMID:11566855; (Gastrula:75%-epiboly, RNA in situ) PMID:11493557; 6 more
- cert1a: (Cleavage:32-cell, western) PMID:18424781; (Gastrula:50%-epiboly, western) PMID:18424781; 29 more
- suz12b: (Blastula:Sphere, RNA in situ); (Cleavage:32-cell, RNA in situ); 32 more
- gmnn (geminin DNA replication inhibitor): (Blastula:Sphere, RNA in situ) PMID:20587335; (Segmentation:1-4 somites, RNA in situ) PMID:19307597; 6 more
- jam3a: (Pharyngula:Prim-5, RT-PCR) PMID:22815827
- spata2: (Pharyngula:Prim-5, RT-PCR) PMID:17486545; (Larval:Day 6, RT-PCR) PMID:17486545; 5 more
- cacna1ea: (Larval:Day 5, RT-PCR) PMID:19222870
- drll.1: (Segmentation:14-19 somites, RT-PCR) PMID:25051985; (Blastula:30%-epiboly, RT-PCR) PMID:25051985; 6 more
- ublcp1: (Gastrula:Germ-ring, RNA in situ); (Blastula:512-cell, RNA in situ); 32 more
- ada2a: (Adult, RT-PCR) PMID:26769247; (Zygote:1-cell, RT-PCR) PMID:24552284; 4 more
- txndc17 (thioredoxin domain containing 17): (Blastula:Oblong, RNA in situ); (Pharyngula:Prim-5, RNA in situ); 32 more
- insm1b: (Hatching:Long-pec, RT-PCR) PMID:16487754; (Gastrula:Bud, RT-PCR) PMID:16487754; 14 more
- fbrs: (Blastula:Sphere, RT-PCR) PMID:28626003; (Pharyngula:Prim-15, RT-PCR) PMID:28626003; 33 more
- zgc:113295: (Blastula:512-cell, RNA in situ); (Segmentation:14-19 somites, RNA in situ); 32 more
- ube2na: (Segmentation:26+ somites, expression assay) PMID:20556485; (Pharyngula:Prim-25, expression assay) PMID:20556485; 17 more
- hmox2a (heme oxygenase 2a): (Pharyngula:Prim-15, RT-PCR) PMID:27671773; (Pharyngula:High-pec, RT-PCR) PMID:27671773; 10 more
- epyc: (Pharyngula:Prim-15, RT-PCR) PMID:30174136
- klf17: (Blastula:30%-epiboly, RT-PCR) PMID:35222539; (Gastrula:Shield, RT-PCR) PMID:29483827; 8 more
- cdkn2: (Pharyngula:Prim-5, RT-PCR) PMID:23920116; (Blastula:Oblong, RT-PCR) PMID:23920116; 31 more
- adamts8b: (Gastrula:50%-epiboly, RT-PCR) PMID:25879701; (Hatching:Pec-fin, RT-PCR) PMID:25879701; 37 more
- bhlha15: (Gastrula:75%-epiboly, RT-PCR) PMID:17531198; (Cleavage:2-cell, RT-PCR) PMID:17531198; 27 more
- spx: (Pharyngula:Prim-5, RT-PCR) PMID:30903017; (Zygote:1-cell, RT-PCR) PMID:30903017; 1 more
- lpla: (Blastula:128-cell, RT-PCR) PMID:24905963; (Gastrula:75%-epiboly, RT-PCR) PMID:24905963; 53 more
- rnft2: (Segmentation:26+ somites, RNA in situ); (Gastrula:Bud, RNA in situ); 32 more
- mymx: (Segmentation:5-9 somites, RT-PCR) PMID:29078404; (Pharyngula:Prim-25, RT-PCR) PMID:29078404; 7 more
- ywhaba: (Gastrula:Shield, RNA in situ) PMID:17127101; (Juvenile:Days 45-89, RT-PCR) PMID:29653226; 1 more
- cdc40 (cell division cycle 40 homolog (S. cerevisiae)): (Cleavage:64-cell, RNA in situ); (Blastula:Sphere, RNA in situ); 32 more
- pard6gb: (Cleavage:4-cell, RNA in situ) PMID:18817769; (Gastrula:Bud, RNA in situ) PMID:18817769; 2 more
- col4a6: (Segmentation:14-19 somites, RT-PCR) PMID:37002899; (Hatching:Long-pec, RT-PCR) PMID:21191402; 19 more
- matr3l1.1: (Gastrula:90%-epiboly, RNA in situ); (Pharyngula:Prim-15, RNA in situ); 32 more
- cidec: (Larval:Day 5, RT-PCR) PMID:32446740
- cyc1: (Larval:Protruding-mouth, RT-PCR) PMID:26911965
- rnf111: (Blastula:256-cell, RT-PCR) PMID:25619648; (Gastrula:90%-epiboly, RT-PCR) PMID:25619648; 20 more
- mdka: (Hatching:Long-pec, RT-PCR) PMID:34026760; (Gastrula:90%-epiboly, RT-PCR) PMID:15833916; 9 more
- brinp3a.2: (Segmentation:14-19 somites, RT-PCR) PMID:25981450; (Gastrula:Shield, RNA in situ) PMID:25981450; 19 more
- clul1: (Larval:Protruding-mouth, RT-PCR) PMID:37239365
- foxn1: (Larval:Day 5, RT-PCR) PMID:32822590; (Larval:Day 5, western) PMID:32822590; 1 more
- gne: (Blastula:High, RNA in situ) PMID:24488768; (Gastrula:75%-epiboly, RNA in situ) PMID:24488768; 23 more
- cox6b2: (Cleavage:16-cell, RNA in situ); (Blastula:512-cell, RNA in situ); 33 more
- cpdp: (Pharyngula:Prim-15, immunohistochemistry) PMID:30318355; (Segmentation:26+ somites, immunohistochemistry) PMID:30318355; 30 more
- itpr1a: (Gastrula:50%-epiboly, RT-PCR) PMID:23087022; (Blastula:256-cell, RT-PCR) PMID:23087022; 38 more
- gria3a (glutamate ionotropic receptor AMPA type subunit 3a): (Blastula:Sphere, RT-PCR) PMID:16887104; (Segmentation:5-9 somites, RT-PCR) PMID:16887104; 34 more
- arf4b: (Segmentation:1-4 somites, RNA in situ); (Larval:Days 7-13, RT-PCR) PMID:41268363; 35 more
- mir-ntu1: (Hatching:Long-pec, RT-PCR) PMID:30656567; (Pharyngula:Prim-5, RT-PCR) PMID:30656567; 2 more
- smim7 (small integral membrane protein 7): (Blastula:256-cell, RNA in situ); (Gastrula:Germ-ring, RNA in situ); 32 more
- wtap: (Cleavage:8-cell, RNA in situ); (Blastula:512-cell, RNA in situ); 36 more
- ide (insulin degrading enzyme): (Larval:Protruding-mouth, RT-PCR) PMID:26963759; (Pharyngula:Prim-5, RT-PCR) PMID:26963759; 1 more
- org: (Blastula:Oblong, RT-PCR) PMID:18817964; (Gastrula:75%-epiboly, RT-PCR) PMID:18817964; 29 more
- gpc3 (glypican 3): (Blastula:Sphere, RT-PCR) PMID:24244720; (Cleavage:32-cell, RT-PCR) PMID:24244720; 25 more
- mcm10: (Blastula:Sphere, RNA in situ) PMID:37437546; (Pharyngula:Prim-25, RT-PCR) PMID:33763998; 3 more
- lpp: (Blastula:Dome, RNA in situ) PMID:18582857; (Zygote:1-cell, RT-PCR) PMID:18582857; 11 more
- natd1: (Cleavage:2-cell, RNA in situ); (Gastrula:Shield, RNA in situ); 32 more
- lsm12b: (Blastula:Oblong, RNA in situ) PMID:26891128; (Segmentation:14-19 somites, RNA in situ) PMID:26891128; 3 more
- gnrh2: (Blastula:High, RT-PCR) PMID:16934393; (Blastula:256-cell, RT-PCR) PMID:16934393; 30 more
- kif3b: (Larval:Protruding-mouth, western) PMID:19384852
- tg: (Pharyngula:Prim-5, RT-PCR) PMID:36994096; (Larval:Day 4, RT-PCR) PMID:37600710; 7 more
- hand2 (heart and neural crest derivatives expressed 2): (Pharyngula:Prim-5, RT-PCR) PMID:39858599; (Pharyngula:Prim-5, RT-PCR) PMID:16999953; 14 more
- lta: (Larval:Protruding-mouth, RT-PCR) PMID:32643209; (Larval:Protruding-mouth, RT-PCR) PMID:34183367; 1 more
- rbbp5: (Gastrula:Shield, RNA in situ); (Blastula:128-cell, RNA in situ); 33 more
- ift81: (Zygote:1-cell, RT-PCR) PMID:34502236
- prpf38a: (Blastula:High, RNA in situ); (Blastula:512-cell, RNA in situ); 32 more
- irf3: (Larval:Day 5, RT-PCR) PMID:20728541; (Larval:Days 21-29, RT-PCR) PMID:20728541; 10 more
- mapk8ip2: (Larval:Protruding-mouth, RT-PCR) PMID:39081296
- cela1.4: (Blastula:128-cell, RNA in situ); (Gastrula:Germ-ring, RNA in situ); 32 more
- doc2b: (Hatching:Long-pec, RT-PCR) PMID:40597089; (Larval:Days 7-13, RT-PCR) PMID:40597089; 2 more
- hnrnpua: (Blastula:Dome, RT-PCR) PMID:34083748; (Segmentation:5-9 somites, RT-PCR) PMID:34083748; 10 more
- aldh3a2a: (Cleavage:64-cell, RNA in situ); (Larval:Protruding-mouth, RT-PCR) PMID:31217350; 33 more
- adarb1a: (Blastula:30%-epiboly, RNA in situ); (Gastrula:50%-epiboly, RNA in situ); 34 more
- tubgcp3: (Blastula:30%-epiboly, RT-PCR) PMID:31178691; (Gastrula:90%-epiboly, RT-PCR) PMID:31178691; 38 more
- mxa (myxovirus (influenza) resistance A): (Blastula:30%-epiboly, RT-PCR) PMID:27856326; (Juvenile:Days 30-44, RT-PCR) PMID:31348603; 40 more
- chrdl2: (Segmentation:1-4 somites, RT-PCR) PMID:20226780; (Gastrula:90%-epiboly, RT-PCR) PMID:20226780; 78 more
- hmx2: (Pharyngula:Prim-5, RT-PCR) PMID:33077489; (Segmentation:10-13 somites, RT-PCR) PMID:33077489; 2 more
- nxt2: (Pharyngula:High-pec, RNA in situ) PMID:15790397
- sdc2: (Blastula:Dome, RT-PCR) PMID:22399807; (Blastula:Dome, RT-PCR) PMID:14592839; 28 more
- myl7: (Pharyngula:Prim-25, RT-PCR) PMID:18661250; (Cleavage:8-cell, RT-PCR) PMID:18661250; 35 more
- spout1: (Cleavage:64-cell, RNA in situ); (Pharyngula:Prim-5, RNA in situ); 33 more
- greb1l: (Segmentation:5-9 somites, RNA in situ) PMID:16888327
- vgll2a: (Pharyngula:Prim-5, RT-PCR) PMID:37666660
- ano1a: (Adult, RT-PCR) PMID:30631052
- six7: (Larval:Day 4, RT-PCR) PMID:26180064; (Hatching:Long-pec, RT-PCR) PMID:27754889
- btbd9: (Blastula:256-cell, RNA in situ); (Blastula:1k-cell, RNA in situ); 32 more
- otud7b: (Cleavage:8-cell, RNA in situ); (Blastula:30%-epiboly, RNA in situ); 32 more
- itcha: (Gastrula:Shield, RT-PCR) PMID:25369329; (Pharyngula:Prim-5, RT-PCR) PMID:25369329; 1 more
- synpo2lb: (Pharyngula:Prim-25, RT-PCR) PMID:20215401; (Larval:Protruding-mouth, RT-PCR) PMID:20215401; 8 more
- calm1b: (Hatching:Long-pec, RT-PCR) PMID:23097043
- cers1: (Gastrula:75%-epiboly, RNA in situ) PMID:23203913; (Segmentation:5-9 somites, RNA in situ) PMID:23203913
- dab2ipa: (Larval:Protruding-mouth, RT-PCR) PMID:39081296
- tdp1: (Larval:Protruding-mouth, RT-PCR) PMID:36627765; (Pharyngula:Prim-5, RNA in situ) PMID:33514542; 1 more
- prkcg: (Larval:Days 7-13, western) PMID:17403595
- lhfpl2a: (Blastula:Sphere, RNA in situ); (Gastrula:50%-epiboly, RNA in situ); 32 more
- shmt1: (Hatching:Long-pec, RT-PCR) PMID:23454196
- fignl2: (Segmentation:5-9 somites, RNA in situ) PMID:33069857; (Gastrula:Shield, RNA in situ) PMID:33069857; 2 more
- pkhd1l1.1: (Hatching:Long-pec, RT-PCR) PMID:36960824; (Pharyngula:Prim-5, RT-PCR) PMID:36960824; 1 more
- mxc (myxovirus (influenza virus) resistance C): (Larval:Day 5, RT-PCR) PMID:20045026; (Larval:Protruding-mouth, RT-PCR) PMID:32321758; 5 more
- nudt2: (Pharyngula:Prim-25, RNA in situ); (Gastrula:Bud, RNA in situ); 32 more
- gtf2h1: (Blastula:1k-cell, RNA in situ); (Gastrula:50%-epiboly, RNA in situ); 32 more
- mt-co2: (Adult, western) PMID:30137487; (Adult, western) PMID:33836087; 2 more
- ppm1f: (Larval:Protruding-mouth, western) PMID:19527677; (Larval:Day 4, western) PMID:19527677; 3 more
- pde9aa: (Cleavage:64-cell, RNA in situ); (Segmentation:14-19 somites, RNA in situ); 32 more
- cavin1b: (Segmentation:20-25 somites, RT-PCR) PMID:18191225; (Segmentation:26+ somites, RT-PCR) PMID:18191225; 10 more
- arl13a: (Gastrula:50%-epiboly, RNA in situ) PMID:30009987; (Zygote:1-cell, RNA in situ) PMID:30009987; 3 more
- cxadr: (Hatching:Long-pec, western) PMID:18062954
- zdhhc11 (zDHHC palmitoyltransferase 11): (Blastula:Dome, RT-PCR) PMID:27235108; (Blastula:Sphere, RT-PCR) PMID:27235108; 18 more
- linc.terminator: (Hatching:Long-pec, RT-PCR) PMID:25739401; (Pharyngula:Prim-5, RT-PCR) PMID:25739401; 2 more
- depdc7b: (Adult, RT-PCR) PMID:21575170
- ric8a: (Segmentation:26+ somites, RNA in situ); (Blastula:128-cell, RNA in situ); 33 more
- nup107: (Zygote:1-cell, RNA in situ) PMID:22965233
- septin15: (Zygote:1-cell, RT-PCR) PMID:24496452; (Larval:Day 4, western) PMID:24496452; 8 more
- bhlhe22: (Larval:Protruding-mouth, RT-PCR) PMID:21688347
- gng13b: (Segmentation:20-25 somites, RT-PCR) PMID:19786091; (Segmentation:14-19 somites, RT-PCR) PMID:19786091; 2 more
- pdpk1a: (Cleavage:8-cell, RNA in situ); (Segmentation:26+ somites, RNA in situ); 38 more
- reln: (Larval:Day 5, western) PMID:40798876; (Larval:Day 5, RT-PCR) PMID:40798876; 13 more
- sb:eu492: (Blastula:High, RNA in situ); (Zygote:1-cell, RNA in situ); 32 more
- rgs7bpb: (Blastula:Dome, RNA in situ); (Cleavage:8-cell, RNA in situ); 32 more
- cfap206: (Segmentation:26+ somites, RT-PCR) PMID:25139857
- mtf1: (Cleavage:16-cell, RNA in situ) PMID:20423468; (Cleavage:32-cell, RNA in situ) PMID:20423468; 4 more
- ift74: (Zygote:1-cell, RT-PCR) PMID:34502236
- dnajb1a: (Cleavage:2-cell, RNA in situ); (Blastula:Oblong, RNA in situ); 33 more
- hspa4a: (Gastrula:75%-epiboly, mass spec) PMID:16412219; (Larval:Day 4, RT-PCR) PMID:21557452
- dab2: (Segmentation:10-13 somites, RT-PCR) PMID:22898784; (Segmentation:14-19 somites, RT-PCR) PMID:22898784; 26 more
- ncoa4: (Cleavage:16-cell, RNA in situ); (Gastrula:90%-epiboly, RNA in situ); 32 more
- nup42: (Gastrula:75%-epiboly, RNA in situ); (Hatching:Pec-fin, RNA in situ); 32 more
- irf5 (interferon regulatory factor 5): (Blastula:Sphere, RT-PCR) PMID:27856326; (Hatching:Long-pec, RT-PCR) PMID:20637800; 86 more
- casp3a: (Blastula:Oblong, RT-PCR) PMID:29791492; (Gastrula:Bud, RT-PCR) PMID:29791492; 39 more
- styk1b: (Blastula:256-cell, expression assay) PMID:23234507; (Segmentation:20-25 somites, expression assay) PMID:23234507; 27 more
- apobec2a: (Larval:Protruding-mouth, RNA in situ) PMID:20850014
- spopla: (Cleavage:4-cell, RNA in situ); (Cleavage:16-cell, RNA in situ); 32 more
- fpgt: (Pharyngula:Prim-5, RT-PCR) PMID:21425872; (Cleavage:16-cell, RT-PCR) PMID:21425872; 3 more
- prpf3: (Gastrula:Germ-ring, northern) PMID:18552388; (Blastula:1k-cell, northern) PMID:18552388; 43 more
- ar: (Gastrula:90%-epiboly, RT-PCR) PMID:17942797; (Cleavage:32-cell, RT-PCR) PMID:17942797; 46 more
- mysm1: (Cleavage:16-cell, RNA in situ); (Blastula:Oblong, RNA in situ); 32 more
- nell2b: (Pharyngula:Prim-5, RT-PCR) PMID:35691514; (Hatching:Long-pec, RT-PCR) PMID:35691514; 3 more
- asxl1: (Hatching:Pec-fin, RT-PCR) PMID:35918044; (Cleavage:8-cell, RNA in situ) PMID:33483612; 6 more
- grin1a: (Pharyngula:High-pec, RT-PCR) PMID:18715895; (Segmentation:5-9 somites, RT-PCR) PMID:22951640; 27 more
- fgf8b: (Larval:Day 5, RT-PCR) PMID:36827861; (Pharyngula:Prim-15, RNA in situ) PMID:36841347; 3 more
- cryba1a: (Larval:Protruding-mouth, RT-PCR) PMID:37239365
- loxl2a: (Pharyngula:Prim-5, RT-PCR) PMID:21835952; (Larval:Protruding-mouth, RT-PCR) PMID:21835952; 3 more
- si:dkeyp-55f12.3 (si:dkeyp-55f12.3): (Blastula:Dome, RNA in situ); (Segmentation:20-25 somites, RNA in situ); 32 more
- mthfd1l: (Gastrula:Bud, RT-PCR) PMID:22480165; (Pharyngula:Prim-25, RT-PCR) PMID:22480165; 16 more
- sox8b: (Larval:Day 5, RT-PCR) PMID:37009414
- chrna2b: (Segmentation:14-19 somites, RNA in situ)
- a2m2e: (Blastula:Sphere, RT-PCR) PMID:19011686; (Segmentation:1-4 somites, RT-PCR) PMID:19011686; 32 more
- ngb (neuroglobin): (Pharyngula:Prim-15, RT-PCR) PMID:21614507; (Blastula:512-cell, RT-PCR) PMID:21614507; 42 more
- arrb2a: (Gastrula:Shield, RT-PCR) PMID:28554511; (Hatching:Long-pec, RT-PCR) PMID:28554511; 5 more
- msi1b: (Pharyngula:Prim-25, RT-PCR) PMID:22429745; (Adult, western) PMID:22429745; 16 more
- wnt7aa: (Zygote:1-cell, RT-PCR) PMID:21911385; (Blastula:1k-cell, RT-PCR) PMID:21911385; 4 more
- mmd2a: (Segmentation:5-9 somites, RNA in situ) PMID:22814753; (Cleavage:4-cell, RNA in situ) PMID:22814753; 1 more
- or30by2: (Pharyngula:Prim-5, RT-PCR) PMID:26892307; (Larval:Protruding-mouth, RT-PCR) PMID:26892307; 2 more
- washc5 (WASH complex subunit 5): (Larval:Protruding-mouth, RT-PCR) PMID:32417190
- polq (polymerase (DNA directed), theta): (Pharyngula:Prim-5, RT-PCR) PMID:26269593; (Segmentation:10-13 somites, RT-PCR) PMID:26269593
- mrpl11: (Pharyngula:Prim-25, RNA in situ); (Segmentation:5-9 somites, RNA in situ); 32 more
- rap1b: (Segmentation:10-13 somites, RT-PCR) PMID:26280580; (Pharyngula:Prim-5, RNA in situ) PMID:23226434
- foxd7: (Zygote:1-cell, RNA in situ) PMID:31917260; (Cleavage:2-cell, RNA in situ) PMID:31917260; 3 more
- slc2a11a: (Pharyngula:High-pec, RT-PCR) PMID:19458281; (Pharyngula:Prim-25, RT-PCR) PMID:19458281; 27 more
- atp1a1a.5: (Larval:Protruding-mouth, RT-PCR) PMID:18799547; (Larval:Protruding-mouth, RT-PCR) PMID:38727814
- rgs2: (Hatching:Long-pec, RT-PCR) PMID:27979767; (Larval:Protruding-mouth, RT-PCR) PMID:27979767; 12 more
- mos: (Blastula:Dome, RT-PCR) PMID:22209980; (Blastula:30%-epiboly, RT-PCR) PMID:18442396; 3 more
- gsdmea: (Larval:Day 4, RT-PCR) PMID:31852739
- nsd3: (Cleavage:8-cell, RNA in situ) PMID:18231586; (Cleavage:32-cell, RNA in situ) PMID:18231586; 11 more
- cox4i2: (Larval:Day 4, RNA in situ) PMID:35563172; (Larval:Day 4, RT-PCR) PMID:35563172; 2 more
- ap3d1: (Adult, RT-PCR) PMID:23639161; (Larval:Protruding-mouth, RT-PCR) PMID:35816398; 1 more
- scdb: (Blastula:1k-cell, RNA in situ); (Gastrula:Bud, RNA in situ); 32 more
- ddb1: (Zygote:1-cell, RT-PCR) PMID:26225764; (Gastrula:75%-epiboly, RNA in situ) PMID:26225764; 2 more
- washc3: (Larval:Protruding-mouth, RT-PCR) PMID:41768586
- rpl3: (Blastula:Oblong, RNA in situ); (Pharyngula:High-pec, RNA in situ); 34 more
- hbba1: (Segmentation:14-19 somites, RT-PCR) PMID:28333290; (Juvenile:Days 30-44, RT-PCR) PMID:22537494; 8 more
- suv39h1b: (Cleavage:32-cell, RNA in situ); (Cleavage:32-cell, RNA in situ) PMID:18231586; 45 more
- lmod3: (Larval:Protruding-mouth, immunohistochemistry) PMID:35148320
- atg12: (Pharyngula:High-pec, RT-PCR) PMID:22082871; (Cleavage:4-cell, RT-PCR) PMID:22082871; 36 more
- alg13: (Cleavage:4-cell, RT-PCR) PMID:16469398; (Cleavage:32-cell, RNA in situ) PMID:16469398; 17 more
- mirlet7d-2: (Pharyngula:Prim-5, RT-PCR) PMID:27179908
- phex: (Pharyngula:Prim-5, RT-PCR) PMID:41013490; (Hatching:Long-pec, RT-PCR) PMID:41013490; 6 more
- nup37: (Hatching:Long-pec, RT-PCR) PMID:28611029; (Larval:Protruding-mouth, RT-PCR) PMID:28611029
- gba2: (Larval:Day 5, protein function) PMID:31562193; (Hatching:Long-pec, protein function) PMID:31562193; 5 more
- gucy2f: (Larval:Protruding-mouth, RT-PCR) PMID:40429749
- mkks: (Gastrula:75%-epiboly, RNA in situ) PMID:16399798; (Blastula:Dome, RNA in situ) PMID:16399798; 30 more
- rpa1: (Hatching:Long-pec, RT-PCR) PMID:30955321
- snord118b.1: (Larval:Day 4, RT-PCR) PMID:32359472; (Larval:Protruding-mouth, RT-PCR) PMID:32359472
- inhbaa: (Gastrula:Shield, RT-PCR) PMID:18652819; (Blastula:1k-cell, RT-PCR) PMID:18652819
- adat3: (Segmentation:14-19 somites, RNA in situ); (Cleavage:32-cell, RNA in situ); 32 more
